Gene set: Increased Susceptibility To Experimental Autoimmune Encephalomyelitis MP:0004799
Species: Mus musculus
Database: Enrichr library MGI Mammalian Phenotype Level 4 2024
Set type: genes associated with a phenotype
Resource: http://www.informatics.jax.org/

Genes (54):
Ackr4, Avil, Btla, Cblb, Cd19, Cd200, Cd247, Cd274, Cd276, Cd300lf, Cd59a, Cd74, Cntf, Cx3cr1, Cxcl10, Dusp14, Dusp22, Gadd45b, Hcst, HLA-E, Hrh3, Ifnb1, Ifng, Ifngr1, Ikzf4,
Il21, Il21r, Il27, Il9r, Lgals1, Lrch1, Map4k1, Mapk3, Mir125a, Mmp2, Mog, Mpo, Nfil3, Ngfr, Nos2, Nr3c1, Nrros, Pdcd1, Mbp, Ptprz1, Rnf128, Thop1, Tnfrsf1a, Tnfrsf1b, Tnfsf10,
Usp25, Vsig4, Vtcn1, Vwf
